Organism: Mus musculus
Source: Enrichr library Tabula Muris
Set type: marker genes of a cell type
Resource: https://tabula-muris.ds.czbiohub.org/

Genes (90):
Adamts2, Aebp1, Aldh1a1, Apod, C1s1, C3, C7, Ccdc80, Ccl11, Cd248, Clec3b, Col14a1, Col1a1, Col1a2, Col3a1, Col5a1, Col5a2, Col5a3, Col6a1, Col6a2, Col6a3, Cpxm1, Cygb, Dcn, Ddr2,
Dpep1, Dpt, Efemp1, Egfr, Entpd2, Nbl1, Fbln1, Fbn1, Fndc1, Fst, Fstl1, Gabra3, Gas1, Gdf10, Gfpt2, Gpc3, Gsn, Has1, Htra3, Igfbp6, Igsf10, Inmt, Islr, Itga11, Lama2,
Loxl1, Loxl2, Lrrc17, Lrrn4cl, Lum, Matn2, Mfap2, Mfap5, Mmp2, Ndn, Ogn, Olfml1, Olfml2b, Olfml3, Osr1, Pamr1, Pcolce, Pcolce2, Pdgfra, Penk, Pi16, Podn, Postn, Scara5, Scn7a,
Sema3c, Serpinf1, Serping1, Sfrp1, Smoc2, Sod3, Spon2, Srpx, Srpx2, Svep1, Thbs2, Thbs3, Tmeff2, Tnfaip6, Tnxb

Gene set: Mesenchymal Stem Cell Of Adipose Fat CL:0002570
